Organism: Sus scrofa
Source: Gene Ontology annotations
Aspect: biological process
Evidence codes: IBA biological aspect of ancestor; IEA electronic annotation

Genes annotated directly (5):
- L3MBTL3 (L3MBTL histone methyl-lysine binding protein 3): involved in, IEA
- LATS1 (large tumor suppressor kinase 1): involved in, IEA
- UBE3A (ubiquitin protein ligase E3A): involved in, IBA; IEA
- NUB1 (negative regulator of ubiquitin like proteins 1): involved in, IBA
- PTK2B (protein tyrosine kinase 2 beta): involved in, IEA

Further genes annotated to more specific terms (101):
- DAB2 (DAB adaptor protein 2)
- RPL23 (ribosomal protein L23)
- PLK3 (polo like kinase 3)
- PSMD10 (proteasome 26S subunit, non-ATPase 10)
- SH3RF2 (SH3 domain containing ring finger 2)
- FOXF2 (forkhead box F2)
- VCP (valosin containing protein)
- HSPA1B (heat shock protein family A (Hsp70) member 1B)
- BAG6 (BAG cochaperone 6)
- UCHL5 (ubiquitin C-terminal hydrolase L5)
- KAT2B (lysine acetyltransferase 2B)
- TRAF7 (TNF receptor associated factor 7)
- CCDC22 (coiled-coil domain containing 22)
- CLU (clusterin)
- RAD23B (RAD23 homolog B, nucleotide excision repair protein)
- STYX (serine/threonine/tyrosine interacting protein)
- TRIM39 (tripartite motif containing 39)
- PIAS1 (protein inhibitor of activated STAT 1)
- PABIR2 (PABIR family member 2)
- FBXW8 (F-box and WD repeat domain containing 8)
- RPL11 (ribosomal protein L11)
- RACK1 (receptor for activated C kinase 1)
- PABIR1 (PP2A Aalpha (PPP2R1A) and B55A (PPP2R2A) interacting phosphatase regulator 1)
- KLHL40 (kelch like family member 40)
- ARAF (A-Raf proto-oncogene, serine/threonine kinase)
- TAF9 (TATA-box binding protein associated factor 9)
- DDA1 (DET1 and DDB1 associated 1)
- PAQR3 (progestin and adipoQ receptor family member 3)
- SOCS4 (suppressor of cytokine signaling 4)
- LAPTM5 (lysosomal protein transmembrane 5)
- USP7 (ubiquitin specific peptidase 7)
- GSK3A (glycogen synthase kinase 3 alpha)
- DVL1 (dishevelled segment polarity protein 1)
- ATXN3 (ataxin 3)
- PHF20L1 (PHD finger protein 20 like 1)
- MAP1A (microtubule associated protein 1A)
- CCAR2 (cell cycle and apoptosis regulator 2)
- MDM2 (MDM2 proto-oncogene)
- COMMD1 (copper metabolism domain containing 1)
- PML (PML nuclear body scaffold)
- SIRT6 (sirtuin 6)
- DET1 (DET1 partner of COP1 E3 ubiquitin ligase)
- UBXN1 (UBX domain protein 1)
- GLMN (glomulin, FKBP associated protein)
- HFE (homeostatic iron regulator)
- SIRT2 (sirtuin 2)
- RAD23A (RAD23 homolog A, nucleotide excision repair protein)
- EIF3H (eukaryotic translation initiation factor 3 subunit H)
- STK33 (serine/threonine kinase 33)
- FBXO32 (F-box protein 32)
- BCAP31 (B cell receptor associated protein 31)
- FBXW7 (F-box and WD repeat domain containing 7)
- TRIB1 (tribbles pseudokinase 1)
- TF (transferrin)
- GIPC1 (GIPC PDZ domain containing family member 1)
- NKD2 (NKD inhibitor of WNT signaling pathway 2)
- SOCS5 (suppressor of cytokine signaling 5)
- AXIN2 (axin 2)
- OGT (O-linked N-acetylglucosamine (GlcNAc) transferase)
- EGF (epidermal growth factor)
- NOP53 (NOP53 ribosome biogenesis factor)
- CDK1 (cyclin dependent kinase 1)
- DESI1 (desumoylating isopeptidase 1)
- TLK2 (tousled like kinase 2)
- COP1 (COP1 E3 ubiquitin ligase)
- CSNK1D (casein kinase 1 delta)
- HERPUD1 (homocysteine inducible ER protein with ubiquitin like domain 1)
- RNF180 (ring finger protein 180)
- USP5 (ubiquitin specific peptidase 5)
- PSEN1 (presenilin 1)
- RBX1 (ring-box 1)
- CCDC6 (coiled-coil domain containing 6)
- BCAP29 (B cell receptor associated protein 29)
- RNF139 (ring finger protein 139)
- USP38 (ubiquitin specific peptidase 38)
- DMWD (DM1 locus, WD repeat containing)
- GNA12 (G protein subunit alpha 12)
- CSNK1E (casein kinase 1 epsilon)
- PLK1 (polo like kinase 1)
- MTOR (mechanistic target of rapamycin kinase)
- UBQLN4 (ubiquilin 4)
- STUB1 (STIP1 homology and U-box containing protein 1)
- N4BP1 (NEDD4 binding protein 1)
- WAC (WW domain containing adaptor with coiled-coil)
- HAMP (hepcidin antimicrobial peptide)
- XPO1 (exportin 1)
- CBX4 (chromobox 4)
- DDRGK1 (DDRGK domain containing 1)
- HSPA1A (heat shock protein family A (Hsp70) member 1A)
- AXIN1 (axin 1)
- PRMT6 (protein arginine methyltransferase 6)
- CDC20 (cell division cycle 20)
- KAT2A (lysine acetyltransferase 2A)
- HIPK2 (homeodomain interacting protein kinase 2)
- CDC20B (cell division cycle 20B)
- CBFA2T3 (CBFA2/RUNX1 partner transcriptional co-repressor 3)
- LRRK2 (leucine rich repeat kinase 2)
- USP9X (ubiquitin specific peptidase 9 X-linked)
- CAMLG (calcium modulating ligand)
- PRICKLE1 (prickle planar cell polarity protein 1)
- TRIB2 (tribbles pseudokinase 2)

GO term: regulation of ubiquitin-dependent protein catabolic process
Any process that modulates the frequency, rate or extent of ubiquitin-dependent protein catabolic process.
Identifier: GO:2000058
Synonyms: regulation of protein ubiquitination during ubiquitin-dependent protein breakdown; regulation of protein ubiquitination during ubiquitin-dependent protein catabolism; regulation of protein ubiquitination during ubiquitin-dependent protein degradation; regulation of protein ubiquitinylation during ubiquitin-dependent protein catabolic process; regulation of protein ubiquitinylation during ubiquitin-dependent protein catabolism; regulation of protein ubiquitylation during ubiquitin-dependent protein catabolic process
Parent terms: is a regulation of protein catabolic process
Regulates: regulates ubiquitin-dependent protein catabolic process
Child terms with annotated genes: regulation of proteasomal ubiquitin-dependent protein catabolic process (85); negative regulation of ubiquitin-dependent protein catabolic process (36); positive regulation of ubiquitin-dependent protein catabolic process (63)
